Organism: Arabidopsis thaliana
Source: Gene Ontology annotations
Aspect: molecular function
Evidence codes: IBA biological aspect of ancestor; IEA electronic annotation

Genes annotated directly (1):
- TH1 (thiamine biosynthesis protein): enables, IEA; IBA

GO term: phosphomethylpyrimidine kinase activity
Catalysis of the reaction: ATP + 4-amino-2-methyl-5-phosphomethylpyrimidine = ADP + 4-amino-2-methyl-5-diphosphomethylpyrimidine.
Identifier: GO:0008972
Parent terms: is a kinase activity; is a phosphotransferase activity, phosphate group as acceptor
